Organism: Mus musculus
Source: miEAA, miRWalk GO mature

microRNAs (2):
mmu-miR-135b-5p, mmu-miR-26a-5p

microRNA set: GO0035327 transcriptionally active chromatin
